Cell type: Naive CD8+ T cell, Airway
Species: Homo sapiens
Database: CellMarker 2.0
Papers: Longitudinal profiling of respiratory and systemic immune responses reveals myeloid cell-driven lung inflammation in severe COVID-19. Immunity 2021 (PMID 33765436)
Tissue: Airway
Condition: normal

Marker genes (5):
- CCR7 (C-C motif chemokine receptor 7): experiment (PMID 33765436)
- CD27 (CD27 molecule): experiment (PMID 33765436)
- CD45RA: experiment (PMID 33765436)
- CD8A (CD8 subunit alpha): reported as CD8; experiment (PMID 33765436)
- IL7R (interleukin 7 receptor): reported as CD127; experiment (PMID 33765436)
